Organism: Homo sapiens
Source: Probes & Drugs

Targets (20):
- ABHD12 (abhydrolase domain containing 12, lysophospholipase): inhibitor; biochemical pActivity 7.1; cellular pActivity 6.91
- ABHD16A (abhydrolase domain containing 16A, phospholipase): biochemical pActivity 6.77; cellular pActivity 7.52
- ABHD6 (abhydrolase domain containing 6, acylglycerol lipase): cellular pActivity 7.7
- ACHE (acetylcholinesterase (Yt blood group)): biochemical pActivity 5.2
- CNR1 (cannabinoid receptor 1): inhibitor; cellular pActivity 5.6
- DAGLA (diacylglycerol lipase alpha): inhibitor; biochemical pActivity 7.2; cellular pActivity 7.22
- DAGLB (diacylglycerol lipase beta): inhibitor; biochemical pActivity 7.0; cellular pActivity 7.22
- FAAH (fatty acid amide hydrolase): biochemical pActivity 8.0
- FASN (fatty acid synthase): inhibitor; covalent; biochemical pActivity 6.21
- FBPC: inhibitor; covalent
- KMT2A (lysine methyltransferase 2A): biochemical pActivity 5.7
- LIPC (lipase C, hepatic type): cellular pActivity 8.52
- LIPF (lipase F, gastric type): inhibitor; drug target
- LIPG (lipase G, endothelial type): cellular pActivity 8.22
- LPL (lipoprotein lipase): cellular pActivity 7.18
- MAPT (microtubule associated protein tau): biochemical pActivity 4.65
- MEN1 (menin 1): biochemical pActivity 5.7
- NR1I2 (nuclear receptor subfamily 1 group I member 2): biochemical pActivity 5.8; cellular pActivity 4.55
- PLA2G7 (phospholipase A2 group VII): cellular pActivity 7.3
- PNLIP (pancreatic lipase): inhibitor; covalent; biochemical pActivity 8.9; cellular pActivity 8.22

Compound: orlistat
